GO term: mRNA methylguanosine-cap decapping
Species: Mus musculus
Database: Gene Ontology annotations
Description: Cleavage of the 5'-methylguanosine-cap of an mRNA. The methylguanosine-cap is present at the 5'-end of eukaryotic mRNAs. Decapping inactivates translation initiation and promotes 5'-to-3' decay of mRNA.
Identifier: GO:0110156
Parent terms: is a mRNA metabolic process; is a RNA decapping
Child terms with annotated genes: deadenylation-dependent decapping of nuclear-transcribed mRNA (13); deadenylation-independent decapping of nuclear-transcribed mRNA (5)
Aspect: biological process
Evidence codes: IEA electronic annotation; ISO sequence orthology; NAS non-traceable author statement

Genes annotated directly (3):
- Dcp1a (decapping mRNA 1A): involved in, IEA; ISO
- Dcps (decapping enzyme, scavenger): involved in, NAS PMID:15068804; IEA; ISO
- Nudt12 (nudix hydrolase 12): involved in, IEA; ISO

Complexes and other annotated entities (1):
- Dcps decapping scavenger complex: involved in, NAS PMID:15068804

Further genes annotated to more specific terms (14):
- Caprin1 (cell cycle associated protein 1)
- Cnot4 (CCR4-NOT transcription complex, subunit 4)
- Cnot7 (CCR4-NOT transcription complex, subunit 7)
- Dcp1b (decapping mRNA 1B)
- Dcp2 (decapping mRNA 2)
- Edc3 (enhancer of mRNA decapping 3)
- Edc4 (enhancer of mRNA decapping 4)
- Epha4 (Eph receptor A4)
- Fmr1 (fragile X messenger ribonucleoprotein 1)
- Lsm1 (LSM1 homolog, mRNA degradation associated)
- Noct (nocturnin)
- Pan3 (PAN3 poly(A) specific ribonuclease subunit)
- Patl1 (protein associated with topoisomerase II homolog 1 (yeast))
- Patl2 (protein associated with topoisomerase II homolog 2 (yeast))
